Set: PMC4149521 F4
Species: Homo sapiens
Database: Enrichr library PFOCR Pathways 2023
Study: PMC4149521
Set type: genes read from a pathway figure of a published paper
Resource: https://pfocr.wikipathways.org/

Genes (11):
- EGFR (epidermal growth factor receptor)
- SP1 (Sp1 transcription factor)
- EDNRA (endothelin receptor type A)
- RELA (RELA proto-oncogene, NF-kB subunit)
- SRF (serum response factor)
- ACTB (actin beta)
- FGF2 (fibroblast growth factor 2)
- NOTCH1 (notch receptor 1)
- HGF (hepatocyte growth factor)
- CFB (complement factor B)
- EGF (epidermal growth factor)
